Trophoblast.identity, Embryonic fibroblasts
Mus musculus, singleCellBase

Papers: Optimal-Transport Analysis of Single-Cell Gene Expression Identifies Developmental Trajectories in Reprogramming
Tissue: Embryonic fibroblasts

Markers, PMID 30712874 (34):
Sct Phlda2 Gm9 Ldoc1 Gjb5 Serpinb9g Rps4l Magea9 Rhox6 Krt19 Rhox9 Epop H19 Serpinb9e Tex19.1 Sin3b Lgals9 Plac1 Serpinb9b Kitl Cdkn1c Trap1a Rhox5 Hmgn5 Lgals1
Dusp9 Tbrg1 Krt8 Fthl17a Hspb1 Gjb3 Fam236f Nup62cl Mbnl3
